Gene set: LINC01079
Species: Homo sapiens
Database: Enrichr library lncHUB lncRNA Co-Expression
Set type: genes whose expression correlates most with the named gene across public RNA-seq samples
Resource: https://amp.pharm.mssm.edu/lnchub/

Genes (100):
KRTAP5-1, GPR35, SLC44A3, NEURL1, TRIM15, SLC26A6, LRRC66, ATP2A3, C2CD4A, SMIM31, TSPAN8, ATP2C2, FAM3D, SCNN1A, HEPACAM2, CCL24, CDH17, VIL1, HMGB3, CEL, PPP1R36, ST6GALNAC4, ZNF710, NXPE2, FFAR4,
APOBEC1, EPCAM, REP15, OTULINL, SEC11C, TAS2R38, GALNT12, CLRN3, EPS8L3, ENTPD8, GUCY2C, SMIM33, C9orf152, CDX1, KLK12, SPINK4, ZNF511, CHST5, FOXA3, NDUFA9, SPACA4, FUT3, MNX1, BCL2L14, AGR2,
GALNT8, REG4, ALG5, LGALS4, GPA33, GSKIP, ATOH1, NOXO1, MUC13, WNT16, FUT5, FAM177B, KIF19, FCGBP, B3GNT6, MUC2, CDC42EP5, AQP12A, RPH3AL, CLCA1, GNE, TFF3, ST6GALNAC1, GMDS, HEPH,
ETHE1, TMEM89, PHGR1, CDX2, FOXA2, ADAP1, JPH1, COX19, FFAR2, PDX1, CAPN9, RETNLB, GGACT, CLDN7, IL22RA1, NXPE1, SACK1E, ANKS4B, ICA1, TPSG1, CRACR2A, LRRIQ4, CIMIP2C, ASCL1, PCCA
